Organism: Homo sapiens
Source: Enrichr library Rare Diseases AutoRIF Gene Lists
Set type: genes associated with a disease
Resource: https://amp.pharm.mssm.edu/geneshot/

Genes (32):
AGER AIDA BDNF BPI C5 CACNA2D2 CNP CPM CXCL12 CXCR4 DDAH1 DMD FES GAN GDNF GFAP HMGB1 INHA MCC MOS MPI MSN NLRP3 NNT NUCLEOLIN
NUMB POLE POMC PSD RAN TLR4 TRPV1

Gene set: Central post-stroke pain
